Organism: Homo sapiens
Source: Enrichr library ARCHS4 TFs Coexp
Set type: genes whose expression correlates most with the named gene across public RNA-seq samples
Resource: http://amp.pharm.mssm.edu/archs4

Genes (299):
RP11-154D3.1, SP100, APOBEC3G, CST7, RP11-314N13.10, KIAA2012, P2RY10, TRAV8-3, HNRNPKP2, RILPL2, TRAF3IP3, LCK, RNF212, AL161905.1, CD27, RP11-646D13.1, SAMD10, RP11-204C16.4, SNX18P12, TRAJ45, ALOX5AP, TRGV8, CCL5, TIMM44, TRMT112P6,
RGS17P1, GCDH, RPS26P13, PARP15, CCL4L2, SEPTIN7P7, SNRPCP2, ACTR3P2, CRIPAK, RIPK3, DUX4L17, TMEM204, RP11-447H19.4, RPS26P31, STPG4, TRBV10-3, PPP1CA, FTH1P23, RP11-134G8.6, NCAPH2, GID4, SLC71A3P, RP11-357G3.2, SKAP1, IGLC6,
AP001052.1, ANTXRLP1, AKR1B1P7, CD3G, CLEC2D, ATP5PBP3, NKG7, IL2RA, SUB1P3, TRAC, IVNS1ABP, DUX4L34, RAB1C, PSMB3, AL354822.1, RP11-404O13.4, RP11-167N24.3, APOBEC3H, SP140, CCL3, REXO1L1P, ACKR2, CTSW, TNFSF14, GBX2,
GPR65, RP11-686D22.10, MTX3, CTLA4, MIEN1, AC098824.6, TRPS1, H3-5, TIMD4, GRIPAP1, RP1-159M24.1, CD8A, RASEF, GNPTAB, TRBC2, SUPT16HP1, SMG1P7, BCKDHA, SIMC1, GNLY, EIF4A1P8, CD2, TRAV29DV5, TRBJ1-5, TMEM156,
RP11-307L3.2, RP11-3K16.1, PPP1R2P6, KCNN2, RP4-612B18.1, HIVEP3, FASLG, SH2D2A, ACAP1, RP11-435F17.1, AKR1B15, PIGY, TRGV3, OGG1, RP11-478C6.4, BIN2P1, SEPTIN1, FTH1P11, SAP130, PVRIG, SLC7A5P1, ZSCAN5C, RP11-323I15.2, RP11-613E4.5, SPDYE3,
RP11-317N8.4, RABIF, RP11-777J24.1, AC018442.1, LAG3, TRBJ1-2, TRGJ1, BP-2171C21.2, H2BC1, DUX4L19, IMMT, RSL24D1P8, ARGFXP2, TRBV6-1, BTG1P1, TRAJ23, RP11-458D21.5, PPIAP9, ENO1P2, HOPX, HLA-J, HAVCR2, CRACR2A, USHBP1, RP11-355O1.7,
RPS26P47, LAT, RP11-550F7.1, CT476828.20, KLF15, CD99P1, ZKSCAN8P1, SLFN12L, PPIAP20, GNGT2, RP11-440E5.1, CH17-264B6.4, NBPF4, GALR1, ID2, HMGN2P5, CHEK2P2, DPY19L2P2, CMTM1, TRAJ27, HNRNPCL1, RP3-347M6.1, IFNLR1, NCR3, TRAJ47,
GFOD3P, AC010522.1, APOBEC3C, AC138035.3, PES1P1, MTHFD1P1, RASSF5, ZNF101, CXCR6, RP11-75L1.2, B2M, KARS1P3, CCDC30, GPR174, TENM1, RP11-45M22.4, VPS13B, SFXN2, SIAE, RP11-435P24.2, MTRFR, PYHIN1, SMG1P5, EIF4A1P2, BP-2189O9.2,
HNRNPKP1, TMSB4XP1, AC008132.13, CD3D, IL32, CCL4, AC097374.2, PGAM4, RP11-452D2.2, APOBEC3F, LAIR2, DUX4L26, PTPN22, RP11-214N16.2, RP11-18M17.1, DUX4L18, ANXA2R, AC093716.1, AC004987.9, H1-6, RP11-308D16.2, ZNF526, RP11-341D18.2, TAS1R1, STK17B,
SIDT1, PMS2P3, AC005517.3, BRDT, TRBJ2-6, RP11-666O2.5, MYL6P5, TRIM21, IKZF3, PIP, TRBV6-5, RP3-452M16.1, THADA, CTD-3141N22.1, KLRC2, RP11-90D4.4, SERBP1P1, AC243587.1, EIF4A1P4, TRBC1, RPL7P57, AC009299.4, SNRPCP10, MAPRE1P1, NFATC3,
NTN5, DLEU1, RPS26P34, ZBP1, LIN9, TPH2, GRK6P1, KLHDC4, RP11-768G7.1, MED9, CT45A6, AC004158.1, RPL15P4, RP11-412B14.2, AC002985.3, HCG4P3, RP11-154P18.2, RP11-49K24.9, AC005255.3, CBX1P1, SLA2, LHX1, TRGJ2, TEX14, RP11-10O17.1,
RP11-761N21.2, CKLF, RPL35P2, RP11-529H20.3, UVSSA, SH3BGRL3, PRR13P3, TRAV12-2, STAT4, TMSB4XP2, RPS18P6, MPV17, HLA-U, IL16, DAZAP2, RP11-15B17.2, CLASRP, RPS26P15, CKLF-CMTM1, ACSBG1, AC005795.1, MSLNL, TMPRSS9, RP11-299H22.3

Gene set: ZNF80 human tf ARCHS4 coexpression
